# sex chromatin

Organism: Bos taurus
Source: Gene Ontology annotations
Aspect: cellular component
Evidence codes: IEA electronic annotation

Chromatin that is part of a sex chromosome.

Genes annotated directly: located in, IEA (5):
PHC1, RNF2, SUZ12, RING1, EED

Identifier: GO:0001739
Parent terms: is a heterochromatin; part of sex chromosome
